DZIP1 (DAZ interacting zinc finger protein 1)
Homo sapiens, ChEA3 tissue library, lung

Content: genes co-expressed with the factor in samples of this tissue

Co-expressed genes (300):
SFRP1, NPY1R, PRR27, SPTSSB, OXGR1, SOX10, FOXC1, PPP1R1B, PRELID3BP4, SOX8, EPHB3, PRLR, OR7E156P, RP11-276H19.4, CLDN10, TTYH1, SLC12A2, FDCSP, GLP1R, CLPSL1, AQP5, ROPN1B, CES5AP1, FAM3D, ROPN1,
FZD7, CREB3L4, TDRD5, KRTAP21-1, HOXC12, PPP1R1A, CALML5, LMO4, VTCN1, CD24, ARMCX2, BNIP3P33, GLYR1, SLC5A8, C6orf141, GRHL1, OTX1, SLC14A1, ALDH9A1, FAIM2, OSBPL1A, PHB1P4, NDRG2, GABRR1, ELF5,
BARX2, KRT33A, OR7E140P, DSP, VSIG10L, PROM1, UBN1, BASP1P1, CRISPLD1, KCNS1, ERBB3, TLX1, MELTF, NPY5R, PTK7, KCNN4, SLC4A11, HOXC13, EHF, ZKSCAN1, ELAPOR1, TNFRSF19, PAIP1, NET1, IL17RD,
MPZL1, IL17RC, PALMD, CD164, CHRM3, RP11-666A20.3, PADI2, RPS29P2, BEND7, SMO, AP000344.4, OR7E155P, SELENOV, RGL2, RAVER2, OR7E149P, MIMS2, OR2B8, OR7E110P, GSTA3, TMEM200C, KRT23, NPR2, DTNB, PABPC1L2B,
CMTR1, MAGED4B, ZPLD1, ODAM, DNAJC14, VANGL2, LHFPL1, SH3BP4, RND3, ATP6V0A4, DSC2, DDR1, ZIC4, CILK1, PRKD3, FAM171A1, CEACAM1, ITGA6, TULP3, DIRAS1, ITGA10, CUL7, TMEM132A, SLC26A2, HEBP2,
DDX42, TMEM47, ADCY6, CTA-246H3.11, OR7E115P, COL9A3, TBX3, SNRPGP2, PPM1L, PERP, BPHL, DCTN1, SMTNL2, RPS20P22, GALNT13, SPDEF, ZIC1, AP000350.8, TUB, PSMD7P1, RP11-368M16.6, AC006509.4, RPL5P20, AP000797.2, CSN2,
TMTC4, HMGB3P24, RPL23P4, EPHA7, CRACR2B, TMEM123, RP11-674E16.1, CDK2AP1, GNAS, SLC5A1, RGP1, ALDH3B2, GPRASP2, CLSTN1, IGBP1P1, ATL2, PIAS3, RPL5P7, COLEC10, DHX36, C21orf140, KCNK2, PTPN14, LARP6, MTMR12,
NFIX, CHD3, SLC39A7, PHF21A, SCN8A, LRP6, CYP2U1, MPDZ, OR13E1P, OGFRL1, CHRM1, MIA, PALM2AKAP2, FARP1, RP11-640I15.2, ZKSCAN8, ARFGAP3, OR13I1P, ATAT1, SYT7, TEAD3, APPL2, FNDC4, PSME4, RP1-152L7.5,
ZNF679, MGARP, MMP16, ZNF521, ZNF703, TOMM20, DPY19L3, SV2A, CIB2, MEIS3, QPCT, UTP20, TRIM3, TMEM213, USP46, SLC2A10, KB-1269D1.8, C6orf89, TBC1D16, S100A1, ST8SIA2, CAP2, PTH2R, FBXW8, ZNF514,
AC024937.6, RP11-574M7.2, DIP2C, MANSC1, MTFMT, RP11-295D4.7, AJAP1, SACS, RGS7BP, ASIC1, ZNF300, EIF2A, TYW1B, TRIL, GJB6, EPHB4, LRRC37A9P, EFS, VASH2, SIRAL2, RPS6, RP11-113C12.2, CAND2, KRTAP5-10, HSPA2,
RP4-613B23.5, TPGS1, MAGED1, COMMD2, RASGEF1C, EHMT2, FAM219A, AC254560.1, RP11-439I14.1, KPNA4, ITGA9, POLN, TMEM181, AC083873.4, P3H3, DDR2, RXRB, COPG2, CAMK2D, NUDT11, BAX, ITPRID2, PPY2P, RP11-392P7.1, DNAJA3,
CLMP, DHTKD1, HMGCS1, PRP4K, TRAM2, ZBTB5, PCDH18, SPRED3, CYTH2, RAB23, PXDN, CTTNBP2, AMOT, IL17RE, ATP1A1, TPM4, TCAF1, LMBR1L, VSTM5, KANK1, RTN4RL1, FBN1, ZMAT3, PARVA, SLC4A3
